Organism: Homo sapiens
Source: Enrichr library ClinVar 2025
Set type: genes associated with a disease
Resource: https://www.ncbi.nlm.nih.gov/clinvar/

Genes (12):
FLNC, LPA, SVIL, CD46, KY, BAG3, DNM2, PYROXD1, MYOT, LDB3, CRYAB, UNC45B

Gene set: MYOFIBRILLAR MYOPATHY
